Organism: Mus musculus
Source: CellMarker 2.0
Tissue: Striatum
Condition: normal

Marker genes (2):
- Drd1 (dopamine receptor D1): experiment (PMID 30811995)
- Tac1 (tachykinin 1): experiment (PMID 30811995)

Cell type: Striatonigral cell, Striatum
Papers: Cell-Type-Specific Gene Expression Profiling in Adult Mouse Brain Reveals Normal and Disease-State Signatures. Cell reports 2019 (PMID 30811995)
